Organism: Homo sapiens
Source: Harmonizome dataset GAD Gene-Disease Associations
Set type: disease
Association: gene-disease associations curated from genetic association studies
Measurement: genetic association by data aggregation from genome-wide association and other genetic association studies

Genes (19):
GPR176, MMP1, PBX1, EBF1, ERC2, BFSP2, OSBPL3, ARHGAP24, SCAPER, AGBL3, CYP27C1, SEMA3C, NPAS3, IRS1, CAMK4, NKAIN2, MMP3, GADL1, LTA4H

Gene list: varicose veins
A vein disease that is characterized by swollen, twisted veins visible just under the surface of the skin. (Human Disease Ontology, DOID_799)
